1,4-alpha-glucan branching enzyme activity
Mus musculus, Gene Ontology annotations

Catalysis of the transfer of a segment of a (1->4)-alpha-D-glucan chain to a primary hydroxyl group in a similar glucan chain.

Identifier: GO:0003844
Synonyms: 1,4-alpha-D-glucan:1,4-alpha-D-glucan 6-alpha-D-(1,4-alpha-D-glucano)-transferase activity; 1,4-glucan-6-(1,4-glucano)-transferase activity
Parent terms: is a hexosyltransferase activity
Aspect: molecular function
Evidence codes: IBA biological aspect of ancestor; IEA electronic annotation; IMP mutant phenotype; ISO sequence orthology; ISS sequence or structural similarity

Genes annotated directly (1):
- Gbe1 (1,4-alpha-glucan branching enzyme 1): enables, IMP (part of glycogen biosynthetic process; occurs in cytosol) PMID:21856731; IEA; ISS; IBA; 1 more
